Organism: Homo sapiens
Source: Harmonizome dataset GO Biological Process Annotations 2025
Set type: biological process
Association: gene-biological process associations from curated gene annotations
Measurement: association by literature curation

Genes (11):
- EPHA4 (EPH receptor A4)
- CRTAC1 (cartilage acidic protein 1)
- EPHB2 (EPH receptor B2)
- CDK5R1 (cyclin dependent kinase 5 regulatory subunit 1)
- SEMA5A (semaphorin 5A)
- ARHGAP35 (Rho GTPase activating protein 35)
- EPHB3 (EPH receptor B3)
- NRCAM (neuronal cell adhesion molecule)
- AMIGO1 (adhesion molecule with Ig like domain 1)
- RTN4 (reticulon 4)
- CNTN4 (contactin 4)

Gene list: neuron projection fasciculation
Link: http://amigo.geneontology.org/amigo/term/GO:0106030
